Transcription factor: MEF2B (myocyte enhancer factor 2B)
Organism: Homo sapiens
Source: ChEA3 tissue library, all tissues
Content: genes co-expressed with the factor in samples of this tissue

Co-expressed genes (300):
SERPINA9, FCRLB, FCRLA, CD22, ELL3, CD19, DTX1, CD79A, RFTN1, RP11-330H6.5, MAP4K1, IRAG2, IZUMO4, SIGLEC10, PAX5, TLR9, SYVN1, HTR3A, POU2AF1, TAS1R3, XXBAC-BPG246D15.9, BORCS8-MEF2B, ANGPTL6, RGS13, IGHM,
BLK, H2AC16, CD79B, CSK, MKNK2, CR2, KCNK12, MS4A1, CCDC69, KLHL6, H2BC12, P2RX5, PIK3R6, IL21R, H3C12, PRAMENP, CD70, POLD4, TNFRSF13B, GCSAM, WDFY4, CD37, CD180, RP11-490H24.5, BFSP2,
WNT10A, ST6GAL1, HMCES, PLEKHA2, TFEB, FCER2, TCF3, NAPSB, H3P4, PPP6R1, SPIB, BCL2, TNFRSF13C, SYK, SH2B2, H3C15, H3C14, RP1-34B20.21, H3C3, FCGR2B, NCF1, HLA-DQB1, PDGFD, H3C13, CLEC17A,
EBI3, DOK3, AC096579.13, ATP1A1, H2BC27P, CORO1A, IRF8, HLA-DOA, ALOX5, PTPN6, ATP2A3, SWAP70, LCP1, H2AC11, NUGGC, ATF5, H3C8, MX1, CARMIL2, PPAN-P2RY11, TLR10, EIF1P3, CARD11, FAM53B, NUP210,
H2AC13, P2RY8, TRAF3, H2AC15, H4C9, SNX29P2, TMEM131L, CARMIL3, ANKRD13A, DEF8, IKZF3, MYO1G, VPREB3, FNBP1, HLA-H, SEMA7A, H2AC17, RP11-887P2.3, DDI1, UBALD2, BCL7A, PITX1, H2AC18, NCF1C, RBM38,
CD74, MBD2, BTK, HMX3, DOCK2, SMARCB1, TMC5, HLA-DRB1, TNFSF9, VAMP1, TCL1A, IGKV2-28, TNFRSF8, MOB3A, BCL6, GRAP, HDAC1, KDM4B, GRAPL, SEPTIN9, LAPTM5, RUBCNL, H2BC11, ANXA6, H2AC8,
PTK2B, CD40, CPNE5, IGHV5-78, H3C2, TRANK1, AICDA, H1-5, C15orf62, EML6, H2AC14, LPXN, SEL1L3, IFNLR1, WAS, SREBF2, SIPA1, TIFA, RHOBTB2, F8A2, INPP5D, HCLS1, MYO9B, RP11-170L3.7, DBNL,
SEMA4A, PPP1R16B, SGPP1, MGAT3, CXCR5, SHMT2, BRI3BP, CDV3, JADE2, TNIP1, RP11-296A16.1, H2BC4, AC002310.17, H2BC17, RPL28, SASH3, TAF4B, TRABD, OSBPL3, H1-4, TYK2, H2AX, HCG4P5, MCM5, CDC42P6,
STAT6, NEK6, H2BC15, ZHX2, PALD1, PIK3AP1, H2BC18, HVCN1, PARP1, NCKAP1L, H3C10, SP140, CD48, STAP1, SYMPK, SLX9, CMTR1, FBXO41, PIK3CG, OAS1, CCL22, PRDM15, HLA-DRB3, CCDC88C, H2BC9,
PARP10, CYFIP2, ZBTB32, TNFRSF17, CLECL1, CIITA, NFKBIE, H3C11, SYNGR2, ATXN2L, PACS1, HTT, CCR10, H2AC4, UBE2J1, PSD4, MYO1E, OAS2, SNRNP70, TAP1, DUSP2, FAM107B, NFKB2, LSP1, CCDC88B,
HLA-DPB1, HLA-A, H4C16, MCOLN2, CD53, MZB1, IRF4, HLA-DOB, SNX29P1, PTPN18, INCENP, ADGRG5, CD72, SLAMF6, MFHAS1, EHD3, CD300A, KIFC1, PRKCD, ARHGAP17, IGHV3OR16-9, GGA2, H2AC12, RAPGEF1, IRF5,
AC079741.2, SH3KBP1, SF3A2, RFX5, BTBD6P1, TMED8, PRMT2IP, HDAC10, GRK2, C20orf204, ALDH5A1, MYBL2, POU2F2, CTD-2545M3.6, ZNF318, PTPRCAP, CH507-9B2.1, ASB2, TMC6, RAVER1, CORO7-PAM16, GMIP, APBB1IP, H1-3, RPL29
